Transcription factor: SMAD5 (SMAD family member 5)
Species: Homo sapiens
Database: ChEA3, ReMap ChIP-seq library
Content: genes near the strongest ChIP-seq peaks of the factor, merged over experiments

Putative targets (1445):
RN7SL381P, PCBP2-OT1, MIR6886, MIR3175, CHD2, ARHGDIA, P4HB, PCBP2, MYL6B, RNA5SP155, ZMYND8, TLCD1, MYL6, TRAF4, NEK8, MIR6816, STAT5A, HNRNPL, RANBP1, MIR6797, WDR1, TRMT2A, SNORD4B, RN7SL600P, SNORD42A,
RN7SL473P, SNORD55, SNORD46, RPS8, SNORD4A, SNORD38A, SNORD63, HNRNPF, MIR6728, SNORD63B, ADAMTSL4-AS1, PHF19, SNORD42B, SFPQ, CD79A, MIR6832, RPL23A, H2BC15, H4C12, H2AC15, HLA-DMA, HNRNPC, BRD2, RNU7-18P, ANAPC11,
TRA2B, AMH, H3C4, MIR4321, H2AC7, H2BC7, RAB34, RPS19, MCL1, ALYREF, ECH1, COX20, H4C5, MIR3138, H4C11, VPS9D1, ZNF276, H4C4, FUS, MIR612, CIRBP, CHASERR, OAZ1, STAT5B, JSRP1,
ARHGEF1, NUDT22, TRPT1, LDLR, HNRNPU, APOM, MIR4257, BAG6, SNORA77B, BEST4, DNAJC4, HNRNPA1, CBX5, PRR7, CBX3, PRR7-AS1, SNORD36C, GP6, SURF2, SURF1, SNORD36A, HNRNPA2B1, SNORD36B, ENO1-AS1, PLEKHJ1,
SNORD24, RPS6KB2-AS1, CIRBP-AS1, MIDN, ENO1, SRSF3, SNORD3J, SF3A2, VEGFB, PYCARD-AS1, RPL7A, MED22, GSK3A, PTPRCAP, VPS9D1-AS1, MIR6789, HSPA9, P2RY11, H2BC8, H2AC8, RPS6KB2, EFEMP2, MKNK2, ADAMTSL4, ETF1,
FKBP2, CCDC97, BUD31, EIF3G, PDAP1, SNORD105B, MYO1G, CFL1, MIR1227, MIR3652, H2BC6, C6orf47-AS1, MIR1908, PYCARD, HSP90B1, GIGYF1, SNORA9, H2BC14, NFE2, CTSW, COPZ1, H2AC14, SNORA38, NEAT1, SLC38A2,
PROCA1, MIR6873, PYGM, PFDN6, WDR46, SNORD105, ZDHHC8, MIR6834, FADS2, B3GALT4, PPP1CA, TMEM258, ERF, ARPC5L, RPL35, PRR13, FEN1, SNHG15, TFRC, MIR611, C6orf47, DBN1, LONP1, CHD4, PPAN,
CATSPERD, FAM174C, PPAN-P2RY11, NPB, MUS81, MIR3620, PPP1R14B, H2BC5, CORO1B, SF1, H2AC6, H1-4, FERMT3, FIBP, H2BC4, CTSZ, MIR6786, ATP5F1D, PRRC2A, MIR33B, CARNS1, HSPA1B, H3C6, MIR6777, SNORA71A,
RNU6-304P, SNORA71C, SPATA2L, VASP, CCDC85B, SNORA71B, SNORD45B, MRPL12, EMD, MIR6807, SNHG32, MBD6, PIDD1, RPLP2, DDIT3, SNORD48, H3C10, SNORD35A, SNORD34, SNORD33, SNORA52, CDC45, GNB2, SNORD32A, UFD1,
NPM1, SLC20A1, SCARNA11, VPS52, SNORD45A, H2AC16, GPR15, RPS18, FLNA, SNORD52, MIR616, SNORD96A, PRMT1, GATD1, TPM4, SNORD95, SNORA71D, RPS11, LRRC41, UQCRH, MIR3912, CCNL1, TRIM28, MIR4721, PLK3,
SNORD22, SNORD30, ESYT1, SNORD45C, MICOS13, SNORA56, H1-5, SNORD28, ZC3H10, ANGPTL6, MIR6738, SNORA55, SNORD27, SNORD26, RN7SL525P, CSNK2B, SNORD25, RPL13A, SNHG1, SLC3A2, HSD11B1L, SNORD35B, SNORD66, CBFA2T3, SNHG17,
RGL2, ARL16, RABGGTB, HSPA1A, RAD23A, IRF3, ELOB, ZEB2-AS1, HSPA1L, TUFM, HGS, DDX39A, PNPLA2, H2AC13, MIR5088, SH2B1, BCL2L12, CREB3L4, TMC8, C1orf35, RBM39, FBXO5, TRAJ50, TBC1D10C, TRAJ49,
CLIC1, GPANK1, TRAJ48, MSH5, SLC39A1, MSH5-SAPCD1, CHMP2A, MSH4, H2BC13, MIR1306, MIR6737, PIEZO1, DNASE1L2, PLCB3, TMC6, SLC25A22, TRAJ52, CD151, TRAJ47, LINC01855, PANO1, MIR6515, MIR3618, MIR4647, RXFP4,
MIR4745, TRAJ46, CRACR2B, RPL10, RAB8A, DDAH2, RACK1, TRAJ45, CBARP, H3C11, SNORD17, RPL41, WDR74, RNU2-2, SNORA74A, MIR1304, SNORA18, TRAJ44, SNORA40, SNORD5, CALR, DVL2, CRTC2, SNORA8, MIR200CHG,
MIR200C, MIR141, ARPC1B, ENO3, SNORA1, ZNF385A, PFN1, H4C13, SNORD6, FAM131A, TRAJ43, NT5C, CEND1, SCARNA12, PHF23, TRAJ53, R3HDM4, SNORA32, H1-3, DUS1L, SNORD20, NAB2, SNORA25, TMEM91, MIR150,
SNORA75, ZBTB45, MIR6758, TRAJ42, KISS1R, ICAM5, TRAJ54, MGME1, SNX5, MIR3187, NEMP1, FGF18, MIR4736, BTBD2, TRAJ41, ARID3A, SLC35B2, MIR6782, ICAM4, ATXN7L3, PHB2, EMG1, WDR38, SNORA74D, HNRNPH1,
SREBF1, MDC1, HSP90AB1, SURF4, HLA-DQA1, MRPL55, EREG, SNORD82, TRAF1, ECI1, MIR4530, ARF1, JTB, MIR4639, UBE2M, STKLD1, MIR664B, SNORD61, GABARAP, PTBP1, SNORA36A, PLEKHG2, KIF2C, MZF1-AS1, E4F1,
TUBB, MIR6805, PEAK3, TRAJ40, IL40, LSM2, PABPC4, CDT1, PPP1R27, CABP4, REC8, MIR4746, HNRNPAB, CCNL2, BKGD, ZFP36, GPR152, AIF1, ADM5, MIR3188, STX5, JUND, FARSA, TUBB1, P2RX1,
RTN2, RBMX, MIR93, MIR25, MIR106B, TRAJ56, MIR324, TRAJ39, SRRM2-AS1, B2M, H4C6, RPL28, PATL2, YDJC, SURF6, TRAJ38, MIR7-1, SNHG4, RPLP0, PXN-AS1, SRRM2, CLDND1, SNORA70, POLR2L, CCDC116,
LY6G5B, HLA-DMB, PCYT2, TMEM238, TRAJ57, NOP2, TSPAN4, GCN1, ZFP36L1, SRSF7, TRAJ37, GEMIN6, IRF9, MIR142, GADD45GIP1, AP4M1, SLC25A11, AGER, KHDC4, RNU6-9, MCM7, COPS6, TGFB1, DYNLT4, MIR6727,
MED16, RNF167, ZNF526, RNU6-1238P, MIR6849, MIR1234, PDLIM7, SNORD72, DEDD2, TRAJ36, MIR3925, RNA5SP383, PTPN6, MIR6833, SNORA67, ACAP3, MCRIP1, SNORD10, H4C7, H4C9, TRAJ58, H2AC17, H3C12, CD68, H2BC17,
RNF5, U2AF2, MIR6853, PSMC5, H3C7, TLN1, CREB3, RN7SL288P, AGPAT1, SLC25A10, SDF2L1, H2BC9, SIL1, H2AC11, TRAJ35, PUSL1, FARSA-AS1, MATR3, CFLAR, CPT1C, FTSJ3, HLA-DQB1-AS1, H2BC11, RN7SL657P, MDC1-AS1,
PLPPR3, UBE2S, RPL36, LY6G6C, ANXA1, EIF4G1, SNRPG, PPRC1, FOSL1, LENEP, IRF2BP2, FLAD1, TRAJ34, CPSF1, TTLL3, RAB13, MBOAT7, TSEN34, MAP3K12, SNORA48, ZEB2, RFNG, PBX2, ZGLP1, RPL37,
RNU7-1, FXYD4, RN7SL34P, TRAJ33, RNU7-26P, CIC, PER1, MLX, TSPOAP1, LINC00641, KLF6, TRAJ59, DLG4, LINC01816, NRM, PHPT1, SNORD14D, TRAJ32, SNORD14C, EXOSC4, SNORD14E, SNORD117, MRPL20, IPO4, LAPTM5,
ZBTB7B, PPP1R18, MPDU1, RNU6-850P, MAMDC4, BTBD19, RPS10-NUDT3, MIR939, C12orf57, POP7, SACK1D, SLBP, RPS10, MIR6847, ZNHIT2, NELFCD, VAMP2, SYNGR2, EIF5A, FADS1, FLT3LG, GPS2, PGP, GPS1, DKC1,
SNORD84, PSMC3IP, MRPL49, PSME2, CCM2, ZBTB7A, FCGRT, MYLIP, FDX2, OPLAH, FAU, UBTF, DENND4B, TRAJ31, CUEDC2, TRIM69, SUPT4H1, DDX39B-AS1, EIF4A1, IQCN, CNPY4, DDX39B, TARBP2, TAF6, H2BC12,
ATXN2L, RNF31, GPAA1, AZU1, TUT1, TRAJ61, AJM1, ZNF3, ACTG1, H2AC12, PPP4C, HLA-DPB1, HSPA8, TRIM72, SNORA4, SNORA63, DGCR8, PABPC1, SNHG11, MPIG6B, PSD, HJURP, MIR4258, RPS9, TMEM129,
MIR3143, SNORA81, MIR1248, TACC3, LENG9, MIR4444-1, HNRNPK, ATP5F1B, SNORD59A, RMI1, SLC39A4, MIR146B, ELP5, HNRNPA3, MIR301B, ADGRE5, RPS27, NFKBIE, MIR6846, NAPSA, DMRTC2, TM7SF2, COASY, LYPD4, MCM5,
RCSD1, CKS1B, VARS1, H1-6, MIR130B, MIR4638, CCDC106, SHC1, LDB1, SAPCD1, TRAJ30, TRIM41, UFSP1, POLD1, PTPN7, MIR7705, RASGRP2, FBXL15, APRT, MIR92A1, TMC4, BRICD5, MIR19B1, MIR20A, BBC3,
SNORD83A, MTA2, SNORD2, MIR19A, SLC43A3, LINC01287, MIR18A, CTDNEP1, MIR17, TMUB2, MIR6883, ACADVL, FHL3, ATP2A3, MBLAC1, SNORD83B, TSPOAP1-AS1, PPM1N, ATF5, ASB16-AS1, TRAJ29, TMEM190, MIR3190, GPSM3, IL4I1,
RBM4, SNORD118, TAPBP, PHF13, NUP62, MIR7703, FES, SNORA71E, GTPBP2, ARRDC3-AS1, HLA-DPA1, OXLD1, LENG8-AS1, MAD2L1BP, CISD3, KLHL21, RNU6-118P, LENG8, HCFC1, SLAMF1, MIR6821, SCARNA9, SNORD23, SLC2A3, RNA5SP440,
TMEM187, SAPCD1-AS1, CCDC137, FSCN2, ARPC4-TTLL3, TM9SF1, QNG1, RNU4-82P, TADA3, SNORD43, KLF16, MYC, UQCC6, HCFC1-AS1, TMEM134, IQCC, MIR4726, ATP6V1G2-DDX39B, MIR7111, TRIM52, EIF4A2, MIR6721, PRSS33, SRRT, TDG,
LY6G6D, TRIM52-AS1, BAZ2A, INTS11, UTP11, CFAP119, TRAJ28, CPTP, NFKBIL1, NFS1, RNA5SP146, EFNA2, ARPC4, DCDC2B, RNF40, PCBP1-AS1, ICAM1, RN7SL146P, CCDC28B, ROMO1, PIM3, ENTR1, PMPCA, MAN2A2, EMC9,
TMEM107, DALRD3, MCCD1, IGFLR1, EDF1, MIR191, NDUFAF3, MIR425, TRAJ27, RNA5SP195, UBXN6, MIR6751, SNORA57, SNORD21, HAPSTR1, CSKMT, C11orf98, MIR17HG, RNU6-950P, SPAG7, RRM2, SNORA66, MLLT11, NOLC1, SOX15,
RPL3, LY6G6E, MIR4751, PSENEN, SNORA60, FBXO31, SCO2, EPN1, SMARCD2, U2AF1L4, CASC11, UQCC3, RPS16, ATP6V1G2, RPL10A, GINS2, PIP4P1, CARD6, ARRDC3, SUPT5H, SRSF9, LENG1, DYNLL1, BSG, ATF4,
MIR4420, MRPS18B, MIR3202-1, ARL8A, ST3GAL2, DAZAP1, TAFAZZIN, STUB1, ZNF581, TNFAIP3, TRAJ26, ACTB, CHERP, C22orf39, TRPV2, H3C8, SLC1A5, PSMD5, LBHD1, MIR4292, PPP1R10, TBL3, HOXB4, ZNF580, TRAJ25,
MIR10A, SIRT7, SNHG29, RHBDL1, SNX8, TBX6, NOP53, H2BC10, PNN, TIMCC, RN7SL809P, TYMP, DNASE1L1, HIRA, SNORA6, HLA-DQB1, VPS28, RNF151, RBM14-RBM4, SNORD49B, RBM14, SNORA78, SNHG9, RPS2, JMJD8,
EIF3I, FTL, SETD1A, EIF3B, SNORD49A, SNORA62, SNORA68, MTRF1L, TMEM234, AURKAIP1, RPS15, RBM38, LINC02166, C1orf56, APEX1, MIR6864, FAM229A, MIR5695, OSGEP, MIR4750, FBXL18, H4C3, RENBP, RPSA, TRAJ24,
SNORD65, LIN37, CARHSP1, INSIG1, VEGFA, SNORD111, GPR137, EEF1G, RCC2, SNORA64, SNORA65, RPL5, GTPBP1, PNP, MGAT4B, NACC1, GP1BA, PHKG2, LINC01977, MIR6865, MAZ, SERTAD3, TNFRSF6B, PKN1, CLDN5,
TRAJ23, STX10, PRRT2, IER2, RHOT2, EEF1A1, ALDOA, RFWD3, H2AX, PYDC1, SNORA73B, SSBP4, NXF1, RPL11, TRMT1, SNORA10, MLLT6, IFFO1, VWA7, RPL18A, ZBTB22, ROM1, SQSTM1, MYL12A, DAND5,
HOXB6, RHOF, HOXB3, RNF44, TMEM151B, ZBTB11, MFSD11, SYCE2, HOXB8, SNORD15B, NOXO1, GFER, LINC01089, ZBTB11-AS1, HMBS, PDE6G, CIMAP1B, PLP2, TALDO1, SETD1B, FOXRED2, JPT1, RNU4-39P, TBC1D17, IMPDH2,
SNORD12, SNORA28, CNN2, RNPS1, SYVN1, MIR636, PNKP, TSSK4, CYC1, SNORD12B, AKT1S1, OR52D1, SNORA73A, EML3, MYL12B, RNU6-510P, BTG2, TRAJ22, BTG2-DT, RPS15A, KPNB1, HERPUD1, RPL12, MIR3940, LY6G6F,
IL11, LINGO3, LRSAM1, TSSK3, SMPD5, GPX4, FSCN1, ACTL6B, METTL23, JMJD6, HOXB5, RECQL4, LRRC14, SF3A3, INTS5, MIR6875, ATP5F1E, TAS1R3, SRSF2, PSME1, BHLHE40-AS1, SNORA5B, FBXW9, SNORA5C, SNORD12C,
SNORD41, MED29, SNORA5A, TRDV3, RNU5D-1, GBA2, PAF1, NEURL4, ITGA5, RGP1, PAGR1, REXO1, SPRY4-AS1, EGFL8, ACHE, PKM, ZNFX1, SNORD37, RHOG, PYCR3, TK1, WDR24, RN7SL472P, FASTK, HSD17B1,
AFMID, MIR22, WDR81, ZFAS1, SYNGR3, TRAJ21, UBALD2, MIR6855, SLC25A6, SMARCC2, BHLHE40, SNHG3, EEF1D, GAMT, TRIP6, RCC1, CLCF1, SNORD15A, RPL37A, ZNF771, PA2G4, STIP1, RINL, MIR22HG, RPGRIP1,
PIGW, EIF5, HIVEP1, TIGD5, UQCR11, MIR6726, LAMTOR4, TRAPPC6B, PCBP1, DHX16, GANAB, LINC01029, SEPTIN1, C2CD2L, PRICKLE3, SOX18, RNU6-1223P, TRAJ20, SPRY4, JOSD1, DDX17, TMUB1, TCEA2, GPR84, GRHPR,
TMEM265, RNU6-2, RPS3, NDUFB10, CCR9, SLC33A2, ABHD16A, CDHR2, IER5, POLR2E, MIR4734, ABCA7, ATAT1, SPATA31J1, PRCC, TMEM259, TLCD2, BORCS6, UBXN1, B9D2, WDR6, SNORA80C, LINC00106, ISYNA1, SNORD88A,
YBX2, MAPKAPK3, EEF2, GATC, TRIAP1, TRAJ19, SNORD88B, CISH, SNORD88C, LGALS4, MIR155, HCN2, WDR90, TRAJ18, DOK3, SLC27A5, THAP3, MIR6514, NOP14-AS1, DCTN2, TPI1, SLC75A1, LINC01836, SNAPIN, RPL31,
INPP5E, SENP3-EIF4A1, SCAF1, RPS19BP1, YPEL3, APC2, MAP1LC3B, SNORD18B, SNORD16, MLST8, H2AC4, H3C2, SNORD18C, SNORD18A, C20orf204, YIPF3, TMEM223, TNS2, NAA10, AGAP3, MRPS34, MIR3677, EME2, FASTKD4, RN7SL279P,
SNAPC4, PNKD, ARHGAP4, HEXIM1, DAPK3, AAMP, CHMP4A, MDH2, STYXL1, NME3, DHX35, PCGF2, MIR4646, MIR6893, RPL24, TUBB4B, RPL27, HLA-DRB1, MIR4658, GRK2, MZF1, SNORA21, ERCC1, CUTA, TRAJ17,
RPL23, C19orf48P, PTOV1-AS2, FURIN, DCTPP1, LRRC24, LYPLA2, PKN3, PHF1, PPIL2, ORAI3, SNORA21B, ZWILCH, PYGO2, RAN, MVP, MAT2A, PHYKPL, CSNK1D, DHPS, TRAPPC4, H2BC3, RPS25, IFI35, RPL3L,
ZNF48, SNAPC5, CDC42EP5, H3C3, H4C2, MAGIX, RNU6-23P, LDHA, GFUS, ASMTL-AS1, ANKRD39, RAVER1, XRCC3, ZGPAT, FLOT1, MIR6747, PTGES3, ANKRD23, LRRC23, RNA5SP439, ZNF513, IER3-AS1, AIP, MRPL24, MIR21,
MIR6748, ZFYVE21, RPL35A, DRC9, LSM4, PPIEL, LMLN, RDH13, SH2B3, MDP1, MIR4512, RPS24, IRF7, MAFG, SENP3, CDC42SE1, B3GAT3, LINC02332, SLC37A4, PPIB, DCXR, NOP53-AS1, ARFRP1, EXOSC6, CLDN7,
MIR5047, EIF4B, SYNGAP1, SNORD100, LINC01169, MILIP, SNORA33, F12, MIR6743, TRAJ16, MIR940, C10orf95-AS1, MIR6513, BAX, MIR3064, ZNF487, GABPB2, HOXB9, IL34, IRAK1, GALE, MIR718, SHFL, RPL18, HIC1,
SPHK2, SNORD101, FASN, CPSF4, SERTAD1, HYOU1, H4C8, FITM1, SNX17, EIF2B4, C6orf62, SNORA80E, CBX8, CNOT3, RBCK1, DBP, MIR6835, MAP3K14-AS1, TRAPPC14, CCND2-AS1, SNORD69, RNU6-1077P, ARMC7, RPS12, MARCKSL1,
KHSRP, ABHD14B, PAOX, ACY1, TONSL-AS1, EPS8L1, CHAF1A, RPS4X, MIR6852, SLC5A5, CERS2, VPS11, EIF1, RIC8A, SNX22, C8orf82, BCL2L2-PABPN1, DPAGT1, SNORD73A, BET1L, IER3, TNPO2, AURKB, RRAS, RPL9,
TMEM179B, TRAJ14, LIAS, HNRNPUL1, ANKMY1, MIR4754, CBX4, TAF10, RNPEPL1, C6orf136, LPAR5, RPS5, MTG1, ITPRIP, SNORD19B, MIR4749, HOXB-AS2, SEMA4C, FBXL16, PSMB3, CCND2, CEP95, TRAJ13, SPC24, HMGA1,
UCKL1, PKMYT1, CIMIP2A, EIF3D, DHRS3, ZNF687, PPP1R3E, PTP4A3, RPL34, APOE, MIR6808, FDFT1, RPL34-DT, SH3GL1, TRAJ12, PROSER2-AS1, DDX3X, HSPB6, RNF225, TXNIP
